Organism: Homo sapiens
Source: Enrichr library HuBMAP ASCTplusB augmented 2022
Set type: marker genes of a cell type
Resource: https://hubmapconsortium.github.io/ccf-asct-reporter/

Genes (102):
TIPE2 HDC PPP1R12B IKZF1 CLEC5A MSR1 LY86 ZNF333 LILRA1 VSIG4 LRRC25 IGKV4-1 RNASE2 CLEC18A F13A1 METTL25 PLEK TMIGD3 APOC4-APOC2 ZNF841 BTK CEACAM4 C1QB CX3CR1 POLN
APBB1IP DOK2 CD40LG FCER1A IGSF6 SPI1 KLF8 SASH3 ADORA3 TYROBP MS4A6A MPEG1 PCDHGA6 FCGR3A CLEC10A MS4A14 P2RY12 CCR5 GPR34 FGR PARVG HPGDS FCGR1CP HK3 PRKCB
SIGLEC17P LCP2 CD80 C1QC MNDA TREM2 FCGR2C FCGR2B SZT2 FMO5 SIGLEC9 JCHAIN GPR84 MRC1 TFEC KIAA0825 CSF2RB HCK CCR2 ASPN TTLL3 AVIL ADAMDEC1 CPA3 PEAK1
C1QA BCL6 LILRB2 CD1C FOLR2 C3AR1 IGLC3 HELB RP5-966M1.6 CMYA5 FGL2 CD48 NCKAP1L DMGDH AIF1 DNAH1 MS4A4A TTC21A GAPT CARF FHL5 DRC3 GGTA1P N4BP2L2 P2RY13
WDFY4 TASL

Gene set: Brush cell - Pancreas
